Cell type: Epithelial cell, Pancreas, Pancreatic Cancer
Species: Homo sapiens
Database: CellMarker 2.0
Cell Ontology: CL:0000066
Papers: CLPTM1L/CRR9 ectodomain interaction with GRP78 at the cell surface signals for survival and chemoresistance upon ER stress in pancreatic adenocarcinoma cells. International journal of cancer 2019 (PMID 30468251) | Experimental microdissection enables functional harmonisation of pancreatic cancer subtypes. Gut 2019 (PMID 30658994) | Vimentin-positive circulating tumor cells as a biomarker for diagnosis and treatment monitoring in patients with pancreatic cancer. Cancer letters 2019 (PMID 30905814)
Tissue: Pancreas
Condition: Pancreatic Cancer

Marker genes (5):
- ab9221: experiment (PMID 30468251)
- Abcam: experiment (PMID 30468251)
- CDH1 (cadherin 1): experiment (PMID 30658994)
- EPCAM (epithelial cell adhesion molecule): experiment (PMID 30905814)
- KRT19 (keratin 19): reported as CK19; experiment (PMID 30468251, 30658994)
